Organism: Homo sapiens
Source: miEAA, miRWalk GO mature

microRNAs (90):
- hsa-let-7a-5p
- hsa-let-7b-5p
- hsa-let-7c-5p
- hsa-miR-1-3p
- hsa-miR-100-5p
- hsa-miR-10a-5p
- hsa-miR-124-3p
- hsa-miR-125b-5p
- hsa-miR-1270
- hsa-miR-128-3p
- hsa-miR-130b-3p
- hsa-miR-130b-5p
- hsa-miR-132-3p
- hsa-miR-138-5p
- hsa-miR-140-5p
- hsa-miR-145-5p
- hsa-miR-148b-3p
- hsa-miR-149-5p
- hsa-miR-150-5p
- hsa-miR-155-5p
- hsa-miR-181a-5p
- hsa-miR-181b-5p
- hsa-miR-181c-5p
- hsa-miR-181d-5p
- hsa-miR-182-5p
- hsa-miR-192-5p
- hsa-miR-193b-3p
- hsa-miR-194-5p
- hsa-miR-196a-5p
- hsa-miR-199a-5p
- hsa-miR-19b-3p
- hsa-miR-200b-3p
- hsa-miR-200c-3p
- hsa-miR-208a-3p
- hsa-miR-21-5p
- hsa-miR-215-5p
- hsa-miR-216a-5p
- hsa-miR-217-5p
- hsa-miR-221-3p
- hsa-miR-222-3p
- hsa-miR-223-3p
- hsa-miR-23b-3p
- hsa-miR-24-3p
- hsa-miR-25-3p
- hsa-miR-26a-5p
- hsa-miR-26b-5p
- hsa-miR-27a-3p
- hsa-miR-299-3p
- hsa-miR-29b-3p
- hsa-miR-30a-3p
- hsa-miR-30a-5p
- hsa-miR-30c-5p
- hsa-miR-30e-5p
- hsa-miR-31-5p
- hsa-miR-32-5p
- hsa-miR-320a-3p
- hsa-miR-331-3p
- hsa-miR-335-5p
- hsa-miR-340-5p
- hsa-miR-346
- hsa-miR-34a-5p
- hsa-miR-365a-3p
- hsa-miR-374a-5p
- hsa-miR-375-3p
- hsa-miR-421
- hsa-miR-423-5p
- hsa-miR-429
- hsa-miR-433-3p
- hsa-miR-449a
- hsa-miR-449b-5p
- hsa-miR-506-3p
- hsa-miR-522-3p
- hsa-miR-559
- hsa-miR-589-5p
- hsa-miR-590-3p
- hsa-miR-615-3p
- hsa-miR-620
- hsa-miR-624-3p
- hsa-miR-652-3p
- hsa-miR-663a
- hsa-miR-7-5p
- hsa-miR-769-3p
- hsa-miR-769-5p
- hsa-miR-9-5p
- hsa-miR-92a-3p
- hsa-miR-92b-3p
- hsa-miR-93-5p
- hsa-miR-935
- hsa-miR-96-5p
- hsa-miR-98-5p

microRNA set: GO0070301 cellular response to hydrogen peroxide
